Alport syndrome
Rattus norvegicus, Alliance of Genome Resources disease annotations

A syndrome disease that is characterized by glomerulonephritis, end-stage kidney disease, and hearing loss.

Identifier: DOID:10983
Synonyms: Alport's syndrome; congenital hereditary hematuria; DISEASE OF GLOMERULAR BASEMENT MEMBRANE; familial nephritis; hematuria nephropathy deafness syndrome; hematuric hereditary nephritis
Parent terms: is a monogenic disease; is a nephritis; is a syndrome; is a collagen disease; is a Urogenital Abnormalities
Child terms with annotated genes: Alport syndrome 3B (1); Alport syndrome 3A (2); Alport syndrome 2 (3); X-linked Alport syndrome (1)
Evidence codes: IEA electronic annotation

Associated genes (5):
- Col4a3 (collagen type IV alpha 3 chain): implicated via orthology, IEA based on COL4A3 (Hsa); IEA based on col4a3 (Dre)
- Col4a5 (collagen type IV alpha 5 chain): implicated via orthology, IEA based on COL4A5 (Hsa)
- Mmp3 (matrix metallopeptidase 3): marker via orthology, IEA based on MMP3 (Hsa)
- RT1-Db1 (RT1 class II, locus Db1): implicated via orthology, IEA based on HLA-DRB1 (Hsa)
- RT1-Db2 (RT1 class II, locus Db2): implicated via orthology, IEA based on HLA-DRB1 (Hsa)

Further genes annotated to more specific terms (3):
- Col4a4 (collagen type IV alpha 4 chain)
- Mpv17 (mitochondrial inner membrane protein MPV17)
- Myh9 (myosin, heavy chain 9)
